Organism: Mus musculus
Source: miEAA, miRWalk GO mature

microRNAs (10):
- mmu-miR-181a-5p
- mmu-miR-24-3p
- mmu-miR-17-5p
- mmu-miR-15a-5p
- mmu-miR-541-5p
- mmu-miR-26a-5p
- mmu-miR-19b-3p
- mmu-miR-124-3p
- mmu-miR-223-3p
- mmu-miR-30e-5p

microRNA set: GO0043534 blood vessel endothelial cell migration
